Gene group: 7BS C5-cytosine DNA/RNA methyltransferases
Species: Homo sapiens
Database: HGNC gene groups
Identifier: HGNC group 2060
Parent terms: subgroup of 7BS DNA/RNA methyltransferases
Child terms with annotated genes: NOP2/Sun RNA methyltransferase family (NSUN) (7)

Members (5):
TRDMT1, DNMT1, DNMT3L, DNMT3B, DNMT3A

Further genes annotated to more specific terms (7):
NOP2 NSUN3 NSUN4 NSUN5 NSUN6 NSUN2 NSUN7
